Organism: Arabidopsis thaliana
Source: Plant Cistrome DAP-seq (O'Malley et al. 2016)
Assay: DAP-seq on PCR-amplified, unmethylated leaf genomic DNA
Peaks: 125
Target rule: peak summit from 1,000 bp upstream to 200 bp downstream of the gene start

Genes with a peak near their start (45):
AT3G22290, AT3G01880, AT5G63905, AT4G01130, TIR1, ARP4, AT3G42660, AT1G20500, PORB, GTE2, AT5G03944, AT5G10340, SPL1, AT2G15280, AT3G61826, AT3G62060, AT2G01023, SPL12, AT1G05650, AT4G24170, AT5G09620, GBF2, AT2G01010, GBF3, AT5G53110,
AT1G64142, KT2/3, AT1G10585, AT3G14960, TPR3, AT5G06010, AGP15, FBS4, AT4G12050, REV3, FBH3, AT5G21280, AT5G59020, TBL43, AT1G61100, AT2G08986, AT2G07687, AT1G64140, AT2G16586, AT1G60340

Regulon: TCP17 binding targets
Family: TCP
Product: TCP domain protein 17
GEO sample: GSM1925655
